GO term: protein-containing complex organization
Species: Macaca mulatta
Database: Gene Ontology annotations
Description: Any process in which macromolecules aggregate, disaggregate, or are modified, resulting in the formation, disassembly, or alteration of a protein complex.
Identifier: GO:0043933
Synonyms: protein complex subunit organisation; protein complex subunit organization
Parent terms: is a cellular component organization
Child terms with annotated genes: protein-DNA-RNA complex organization (1); nuclear pore organization (12); protein-containing complex disassembly (120); protein-containing complex remodeling (29); protein-containing complex assembly (920); protein-DNA complex organization (112); protein-lipid complex organization (40); protein-RNA complex organization (178)
Aspect: biological process
Further genes annotated only to more specific terms: 1054
Evidence codes: IEA electronic annotation

Genes annotated directly: involved in, IEA (4):
- CKAP5 (cytoskeleton associated protein 5)
- PLEC (plectin)
- UVRAG (UV radiation resistance associated)
- VAMP8 (vesicle associated membrane protein 8)
